Organism: Homo sapiens
Source: ChEA3 tissue library, fibroblast
Content: genes co-expressed with the factor in samples of this tissue

Co-expressed genes (300):
FMC1, AGBL1, IZUMO1, FAM153CP, SCIMP, LRRD1, PTGR2, FADS6, ARHGEF15, IZUMO2, CTC-539A10.7, C5AR2, RP11-23E10.4, C12orf43, RP11-648O15.1, IRAK1BP1, USP9YP3, RGS22, AC073065.3, ACBD7, GEMIN6, SPATS2, PLEKHD1, AC004953.1, CELP,
MYL10, RP11-203F10.6, SREK1IP1, DYNLL1P7, RP11-390M11.1, RPL21P66, RP11-339B9.1, LYRM2, KCNE3, FHIT, RPS15AP11, RCL1, HVCN1, UNGP1, RP11-367G18.2, GNAI3, PPEF1, HOGA1, RPL21P67, SPN, PAEP, BTBD10P1, OLAH, AC005281.1, TCEAL3,
C2orf81, IPO7P2, GPR82, TIMM23B, PLA2G2D, SYK, ZNF490, CTD-3214H19.12, GTF2IP7, OTUD6A, GLB1L3, CLNK, NMUR1, CCDC198, RPL21P126, KCNG4, AARD, CIITA, RP11-307A17.2, TMEM191C, SERPINA10, HACE1, MYCBPAP, SCARF1, SLC25A30,
ZNF350, ZNF716, SMPD3, BDH1, RCSD1, SUN3, GABRG3, DAND5, ZDHHC24, MAST1, CTD-2550O8.5, FCRL2, PDE6A, FAM227A, MRPL47, THAP3, RP11-515E23.1, SLC4A8, IFT20, ZNF843, CFHR1, MEFV, GRIK4, VAV1, RPL21P42,
ATP1A4, FBXO43, CASP10, ZNF620, P2RX3, PCDHA9, CNBD2, CLEC7A, RP11-294O2.1, ASZ1, PADI4, RWDD4P1, PXMP4, PRRG4, CFAP107, HAP1, CMB9-22P13.1, PAFAH1B3, EIF2AK2, PLIN5, CRIPTO3, CTC-425K20.1, ZNF567, NOS2P3, CCDC180,
TRMT10B, GRM7, ZNF814, TCAM1P, HAMP, DNASE1L3, KCNJ16, CTD-2090I13.3, CD84, SLFN12L, CATSPERG, DNAAF1, ELOVL7, AL354828.1, SLC68A1, CATSPER2, RP11-176H8.1, IKZF3, MRPS31P5, RP11-58E21.1, RNF222, PRXL2C, USP48, RP11-492M23.2, SCNM1,
NIBAN3, UTP23, RSPH10B, RPAIN, RSPH10B2, NUFIP1P1, SLC52A1, MYL12A, CFAP184, KIR3DX1, TMPRSS11BNL, RNF157, ABHD1, SHCBP1L, MTND4P30, AL353898.1, AC013399.3, RP11-809N15.3, OCLN, LA16C-431H6.6, RP11-506B6.7, CYP2B7P, CYP2B6, KLHL26, PIGR,
STMND1, FER1L5, SLC19A3, ATP5MF, IL12RB1, TARM1, AC110926.4, RP13-130D24.1, OPRD1, HSP90AB7P, TMC7, DNAJC16, LILRA2, GNLY, ABCA13, ABHD18, ZNF713, CCDC144CP, CTD-2521M24.4, LHFPL5, AC008565.1, GIMAP2, CASQ1, RP11-226E21.4, RFX4,
UNC13C, ZC3H12D, PINLYP, ASB18, TCF23, RP11-270M14.1, AC013474.4, RPL32P3, CYP8B1, RDH13, LRRC36, ACTG1P9, NLRC3, SYT5, SLC36A3, PTPN7, ISLR2, UFC1, CABP4, MT-CYB, BCL2L15, GGT6, PRR19, TRAPPC2, ICAM2,
ANKRD40, RP11-461G12.2, CARD14, CTD-2547L16.3, CIMIP5, RP11-749H20.3, IMMP1L, AL365202.1, IGSF6, MRPS17, HINFP, CCDC158, MAP3K15, SEC14L4, ZNF876P, CTB-134H23.3, FUT9, TMEM145, ADGRE2, NACC2, GUSBP5, BSND, TMC4, OLA1P2, ZNF200,
MORN3, EIF1AX, AUNIP, RP11-44D5.1, LPO, ATF4P3, ZNF616, ZNG1C, LILRB5, CELA2A, TMEM116, NLRP12, SWSAP1, AC005154.7, NPHS1, SVOP, TMEM236, NYAP2, TUBB2BP1, NME6, RP11-551L14.4, AC016712.1, CYP1A2, SLC35G5, CSF3R,
IPO5P1, ZNF674, ACSM2A, DSTNP2, CFAP68, ZNF8, INGX, SEC14L6, MTRF1, HOOK2, VSIG1, ZNF461, FAM74A4, TERB1, COL9A1, BOLA3, EYA3, FAM161A, RP1-217P22.2, CA5A, NPY6RP, TMEM105, RP1L1, HSCB, TASL

Transcription factor: ZNF684 (zinc finger protein 684)
